Organism: Rattus norvegicus
Source: Rat Genome Database disease ontology annotations
Evidence codes: ISO sequence orthology

Genes annotated directly (1):
- Cdh3 (cadherin 3): ISO from CTD; ISO from OMIM; ISO from ClinVar PMID:17576681

Disease: ectodermal dysplasia, ectrodactyly, and macular dystrophy syndrome
An ectodermal dysplasia characterized by ectodermal dysplasia, ectrodactyly, and macular dystrophy that has material basis in homozygous or compound heterozygous mutation in the CDH3 gene on chromosome 16q22.1.
Identifier: DOID:0111649
Synonyms: ectodermal dysplasia, ectrodactyly, and macular dystrophy; ectodermal dysplasia-ectrodactyly-macular dystrophy; ectodermal dysplasia-ectrodactyly-macular dystrophy syndrome; EEMS; EEM Syndrome
Parent terms: is a autosomal recessive disease; is a ectodermal dysplasia; is a macular degeneration; is a Congenital Hand Deformities
